anthracen-2-amine
Homo sapiens, Probes & Drugs

Targets (9):
- ALDH1A1 (aldehyde dehydrogenase 1 family member A1): biochemical pActivity 5.7
- LEF: biochemical pActivity 5.0
- ALOX15 (arachidonate 15-lipoxygenase): biochemical pActivity 4.5
- CYP3A4 (cytochrome P450 family 3 subfamily A member 4): biochemical pActivity 4.8
- HSD17B10 (hydroxysteroid 17-beta dehydrogenase 10): biochemical pActivity 4.5
- CASP7 (caspase 7): biochemical pActivity 4.5
- HBB (hemoglobin subunit beta): biochemical pActivity 6.1
- HIF1A (hypoxia inducible factor 1 subunit alpha): biochemical pActivity 4.3
- CASP1 (caspase 1): biochemical pActivity 4.5
